Organism: Mus musculus (genes given as human orthologs)
Source: Harmonizome dataset MPO Gene-Phenotype Associations
Set type: phenotype
Association: gene-phenotype associations from phenotyping studies of knockout mice
Measurement: association by various assays depending on phenotype

Genes (17):
CCN2, DNASE1L2, FGF18, FGFR3, GLI3, IL6ST, LNPK, PHOSPHO1, PKDCC, PRRX1, SC5D, SHH, SLC26A2, SMOC1, SMPD3, SOX9, ZEB1

Set: bowed tibia
A bending or abnormal curvature of the tibia. (Human Phenotype Ontology, HP_0002982)
Link: http://www.informatics.jax.org/searches/Phat.cgi?id=MP:0004358
